Organism: Mus musculus
Source: miEAA, miRPathDB GO Biological process mature

microRNAs (1):
- mmu-miR-16-5p

microRNA set: paraxial mesoderm morphogenesis
